GO term: intraciliary anterograde transport
Species: Macaca mulatta
Database: Gene Ontology annotations
Description: The directed movement of large protein complexes along microtubules from the cell body toward the tip of a cilium (also called flagellum), mediated by motor proteins.
Identifier: GO:0035720
Synonyms: intraflagellar anterograde transport
Parent terms: is a intraciliary transport
Aspect: biological process
Evidence codes: IBA biological aspect of ancestor; IEA electronic annotation

Genes annotated directly (1):
- IFT56 (intraflagellar transport 56): involved in, IBA

Genes annotated directly: involved in, IEA (5):
IFT52, WDR35, WDR19, IFT140, IFT122
